Organism: Caenorhabditis elegans
Source: Gene Ontology annotations
Aspect: biological process
Evidence codes: IMP mutant phenotype

Genes annotated directly (1):
- cul-2 (Cullin-2): involved in, IMP PMID:15215209

GO term: meiotic spindle elongation
The lengthening of the distance between poles of the spindle during a meiotic cell cycle.
Identifier: GO:0051232
Synonyms: spindle elongation during meiosis
Parent terms: is a spindle elongation; is a meiotic cell cycle process; part of meiotic spindle organization; part of meiotic chromosome segregation
